Organism: Homo sapiens
Source: Harmonizome dataset DISEASES Text-mining Gene-Disease Association Evidence Scores
Set type: disease
Association: gene-disease associations from automated text-mining of biomedical literature
Measurement: association by text-mining

Genes (114):
TACSTD2, SLAMF9, CTSL, SPIN4, RTP1, STYX, ILF2, SHE, UBR5, RRAGB, CALR, TES, RETNLB, SLAMF1, SP7, CD4, ARG1, NELFCD, CD79A, NFKBIB, SLC5A11, SETD1A, SLAMF6, MRC1, CRLF1,
CDIPT, TUBB, RFXANK, FABP6, CCL5, SEMA4A, SRCIN1, ALB, ANGPTL6, CLEC10A, TLR4, ANKRD11, NBPF8, FN1, STAT6, DYNLL1, PI3, TAC1, NAA50, TGFBR3, IL4, CFAP74, WDFY2, TLR2, GADD45G,
TPM2, MON1A, DUT, HM13, CD69, TACR1, LY75, ACOT13, BOC, CCL2, GSTA3, GSTA2, TNFRSF25, GSTA4, CCL3, HPGDS, GSTA1, C5, ZNF77, AGA, SH3BP5, S100B, SETD2, CR2, DCLK3,
IFNG, CD19, IL1B, TRPC1, KCNAB2, GLB1, STIM1, FLNA, SHMT1, MMP9, APOLD1, IL6, SLITRK1, ALPG, ALPP, ALPL, RPLP2, TOX, TSPO, ZMPSTE24, TNF, LBR, TLR8, ASPA, CLEC3A,
CLEC2B, NBPF10, IL5, TXN, IL1R1, TLR9, FOS, SELENOS, SPO11, TPI1, SERPINB3, NFKBIA, NCAM1, HLA-E

Gene set: cysticercosis
A taeniasis that results from ingestion of eggs or larvae of the Taenia solium tapeworm in undercooked pork or fecally contaminated food or water, which subsequently infect the central nervous system, heart, muscles, subcutaneous tissues, and eyes. Neurocysticercosis causes seizures, mental disturbances, focal neurologic deficits and intracerebral lesions. (Human Disease Ontology, DOID_10079)
